Organism: Homo sapiens
Source: Rat Genome Database disease ontology annotations
Evidence codes: IAGP association of genotype and phenotype

Genes annotated directly (2):
- BRIP1 (BRCA1 interacting DNA helicase 1): IAGP from ClinVar PMID:16116424
- NF1 (neurofibromin 1): IAGP from ClinVar PMID:25741868

Disease: diffuse intrinsic pontine glioma
This is a neuroglial tumor that arises from the middle portion of the brain stem. It usually affects children and has a poor prognosis
Identifier: DOID:9004158
Synonyms: DIPG
Parent terms: is a brain stem glioma
